Organism: Homo sapiens
Source: DSigDB
Evidence: PubChem bioassay activity

Targets (5):
- AR (androgen receptor): Potency 23.7101 uM
- CYP19A1 (cytochrome P450 family 19 subfamily A member 1)
- ESR1 (estrogen receptor 1): ER Potency (uM) 0.0037578 uM; Potency 0.0047 uM
- NR3C1 (nuclear receptor subfamily 3 group C member 1): Potency 7.5624 uM
- TDP1 (tyrosyl-DNA phosphodiesterase 1): Potency 0.0266 uM; Potency 0.0422 uM

Compound: Everolimus
